Organism: Macaca mulatta
Source: Gene Ontology annotations
Aspect: molecular function
Evidence codes: IEA electronic annotation

Genes annotated directly: enables, IEA (8):
- ABCC8 (ATP binding cassette subfamily C member 8)
- ATP13A2 (ATPase cation transporting 13A2)
- ATP13A3 (ATPase 13A3)
- ATP13A4 (ATPase 13A4)
- ATP13A5 (ATPase 13A5)
- ATP1A4 (ATPase Na+/K+ transporting subunit alpha 4)
- ATP7A (ATPase copper transporting alpha)
- ATP7B (ATPase copper transporting beta)

Further genes annotated to more specific terms (45):
ATP6V0B, ATP2A1, ATP1B1, LOC114677611, TMEM94, ATP1A1, LOC114669790, ATP6V1G1, ATP6V1G2, ATP2C1, ATP6V0D1, ATP4A, ATP6V1B2, ATP6V1H, ATP6V0A2, ATP6V1E1, ATP2A2, DPH2, ATP2B1, ATP6V0E2, ATP6V0C, ATP6V1C2, ATP12A, ATP6V1B1, ATP6V0D2,
ATP2B4, ATP2B3, ATP6V1A, TCIRG1, LOC107000847, ATP6V0A1, ATP6V1G3, ATP1A2, ATP2A3, ATP2C2, F7E5P0, ATP6V1D, ATP6V1F, ATP6V1E2, ATP1A3, ATP6V0E1, ATP6V0A4, LOC712644, ATP2B2, ATP6V1C1

GO term: ATPase-coupled monoatomic cation transmembrane transporter activity
Enables the transfer of a solute or solutes from one side of a membrane to the other according to the reaction: ATP + H2O + cation(out) = ADP + phosphate + cation(in).
Identifier: GO:0019829
Synonyms: ATP-dependent cation transmembrane transporter activity; cation-transporting ATPase activity
Parent terms: is a monoatomic cation transmembrane transporter activity; is a active monoatomic ion transmembrane transporter activity; is a ATPase-coupled transmembrane transporter activity
Child terms with annotated genes: P-type calcium transporter activity (9); P-type proton-exporting transporter activity (2); P-type sodium transporter activity (7); P-type potassium transmembrane transporter activity (7); P-type magnesium transporter activity (1); proton-transporting ATPase activity, rotational mechanism (29); P-type monovalent copper transporter activity (2); P-type manganese transporter activity (2)
